Organism: Homo sapiens
Source: Enrichr library DSigDB
Set type: genes related to a drug: targets, kinase assay hits, perturbation signatures and literature links
Resource: http://tanlab.ucdenver.edu/DSigDB/DSigDBv1.0/

Genes (27):
ADRA1A ADRA1B ADRA1D ADRA2A ADRA2B ADRA2C ADRB1 ADRB2 ADRB3 APEX1 CA1 CA14 CA4 CYP1A2 DRD1 FEN1 GAPDH HIF1A HSD17B10 KDM4E MAPT MTOR NFE2L2 POLK RECQL
TDP1 VDR

Set: epinephrine
